# protein secretion: increased

Organism: Candida albicans SC5314
Source: Candida Genome Database phenotype annotations

Transport of proteins out of the cell by fusion of a membrane-bounded vesicle containing the proteins by fusion of the vesicle with the plasma membrane.

Genes whose perturbation gives this phenotype (4):
- CCC2 (Cu(2+)-transporting P-type ATPase): null, homozygous diploid, classical genetics, protease secretion PMID:40589096
- CFL1 (Cfl1p): null, homozygous diploid, classical genetics PMID:25130162
- FTR1 (high-affinity iron permease): null, homozygous diploid, classical genetics, phospholipase secretion PMID:40589096
- PHO100 (Pho100p): null, homozygous diploid, classical genetics, increased secreted acid phosphatase activity PMID:19151328
